Organism: Homo sapiens
Source: GeneSigDB
Tissue: Leukemia
Study organism: Human
Platform: affy_U133A
Source paper: PMID 16423987, SuppTable3a1

Genes (22):
- DOK1 (docking protein 1)
- ELF4 (E74 like ETS transcription factor 4)
- FKBP8 (FKBP prolyl isomerase 8)
- FLI1 (Fli-1 proto-oncogene, ETS transcription factor)
- INPP4A (inositol polyphosphate-4-phosphatase type I A)
- INPP5A (inositol polyphosphate-5-phosphatase A)
- IRS2 (insulin receptor substrate 2)
- JUNB (JunB proto-oncogene, AP-1 transcription factor subunit)
- MECOM (MDS1 and EVI1 complex locus)
- MPL (MPL proto-oncogene, thrombopoietin receptor)
- MTMR11 (myotubularin related protein 11)
- NF1 (neurofibromin 1)
- NOTCH1 (notch receptor 1)
- PLD3 (phospholipase D family member 3)
- PRDX2 (peroxiredoxin 2)
- RP1-170O19.21
- RXRA (retinoid X receptor alpha)
- SOCS2 (suppressor of cytokine signaling 2)
- TIE1 (tyrosine kinase with immunoglobulin like and EGF like domains 1)
- TP53 (tumor protein p53)
- TXNIP (thioredoxin interacting protein)
- ZBTB16 (zinc finger and BTB domain containing 16)

Signature: Leukemia_Erkeland06_66genes
Supplementary Table 3a. Genes present in CIS identified in the Gr 1.4 model and differentially expressed in the adult AML dataset. 
